# regulation of signaling

Organism: Mus musculus
Source: Gene Ontology annotations
Aspect: biological process
Further genes annotated only to more specific terms: 3950
Evidence codes: IBA biological aspect of ancestor; IEA electronic annotation

Any process that modulates the frequency, rate or extent of a signaling process.

Genes annotated directly (2):
- Gnrh1 (gonadotropin releasing hormone 1): involved in, IBA
- Mturn (maturin, neural progenitor differentiation regulator homolog (Xenopus)): involved in, IBA

Genes annotated directly: involved in, IEA (19):
- Adora1 (adenosine A1 receptor)
- Adora2a (adenosine A2a receptor)
- Adora2b (adenosine A2b receptor)
- Adora3 (adenosine A3 receptor)
- Cbl (Cbl proto-oncogene)
- Cblb (Cbl proto-oncogene b)
- Cblc (Cbl proto-oncogene c)
- Gsg1l (GSG1-like)
- Hip1 (huntingtin interacting protein 1)
- Itsn1 (intersectin 1 (SH3 domain protein 1A))
- Lif (leukemia inhibitory factor)
- Lmo7 (LIM domain only 7)
- Madd (MAP-kinase activating death domain)
- Nedd4 (neural precursor cell expressed, developmentally down-regulated 4)
- Neurl1a (neuralized E3 ubiquitin protein ligase 1A)
- Nrg1 (neuregulin 1)
- Osm (oncostatin M)
- Plk3 (polo like kinase 3)
- Rptor (regulatory associated protein of MTOR, complex 1)

Identifier: GO:0023051
Parent terms: is a regulation of biological process
Regulates: regulates signaling
Child terms with annotated genes: regulation of receptor recycling (30); regulation of signal transduction (3347); positive regulation of signaling (2179); negative regulation of signaling (1650); regulation of hormone secretion (349); regulation of Wnt protein secretion (6); regulation of trans-synaptic signaling (785); regulation of synaptic signaling by nitric oxide (2)
